Gene class: Elevated expression in lymphoid tissue (tissue (protein)) (part 4 of 4)
Species: Homo sapiens
Database: Human Protein Atlas

Genes, continued:
- PIK3R6: (group enriched, 230899.9 Intensity)
- ZNF618: (tissue enriched, 5567.6 Intensity)
- BLTP2 (bridge-like lipid transfer protein family member 2): (group enriched, 123658.2 Intensity)
- RAB11FIP4 (RAB11 family interacting protein 4): (group enriched, 56971.4 Intensity)
- ST3GAL6: (group enriched, 290855.0 Intensity)
- RBM6: (group enriched, 14186956.0 Intensity)
- ECD: (group enriched, 13387.6 Intensity)
- RASGRP4: (group enriched, 1033625.4 Intensity)
- PARVG (parvin gamma): (group enriched, 8214858.8 Intensity)
- CALHM2: (group enriched, 736218.3 Intensity)
- DOCK11: (group enriched, 31685865.1 Intensity)
- CD226: (group enriched, 1008874.9 Intensity)
- HELLS: (tissue enriched, 5498.9 Intensity)
- HAUS5 (HAUS augmin like complex subunit 5): (tissue enhanced, 316521.9 Intensity)
- TRIM34 (tripartite motif containing 34): (tissue enriched, 2323374.1 Intensity)
- GZMM: (group enriched, 3201997.2 Intensity)
- TRIM16: (group enriched, 152633.0 Intensity)
- TYK2: (tissue enhanced, 2811520.3 Intensity)
- YIF1B: (group enriched, 193051.5 Intensity)
- CRIPT: (tissue enriched, 130242.9 Intensity)
- SMIM29: (group enriched, 831797.9 Intensity)
- SS18L2: (group enriched, 589760.9 Intensity)
- GCSAM: (tissue enriched, 4542568.5 Intensity)
- TOP3A: (group enriched, 627652.1 Intensity)
- SFT2D3: (group enriched, 12911.1 Intensity)
- CCNT1: (tissue enriched, 758096.2 Intensity)
- WIPF1: (tissue enriched, 31965268.8 Intensity)
- TMEM106A: (tissue enriched, 15233.5 Intensity)
- CTIF: (tissue enhanced, 2367684.5 Intensity)
- BIRC3: (tissue enriched, 131080.3 Intensity)
- GAS2L1: (group enriched, 1050356.0 Intensity)
- FGR (FGR proto-oncogene, Src family tyrosine kinase): (group enriched, 10984370.8 Intensity)
- HELZ: (group enriched, 6669726.6 Intensity)
- CD163L1: (group enriched, 2310874.2 Intensity)
- TNRC6A (trinucleotide repeat containing adaptor 6A): (group enriched, 11841.5 Intensity)
- POLR3A: (group enriched, 3165365.3 Intensity)
- SNX8: (tissue enhanced, 2711871.1 Intensity)
- NRDE2: (group enriched, 6562.5 Intensity)
- PSD4: (group enriched, 3974273.4 Intensity)
- IKBKG: (tissue enriched, 6568542.7 Intensity)
- ZBTB7A: (tissue enriched, 566370.2 Intensity)
- SFT2D2: (group enriched, 431634.0 Intensity)
- POLR2B: (tissue enhanced, 18030175.6 Intensity)
- TERF2: (group enriched, 2015855.2 Intensity)
- BLK (BLK proto-oncogene, Src family tyrosine kinase): (tissue enriched, 483801.1 Intensity)
- SRSF8 (serine and arginine rich splicing factor 8): (tissue enriched, 102927.7 Intensity)
- COLEC10: (group enriched, 5812.4 Intensity)
- SMAD1: (group enriched, 172459.3 Intensity)
- RNF135: (group enriched, 816567.1 Intensity)
- FRAS1: (group enriched, 15640510.7 Intensity)
- DOLPP1: (group enriched, 136663.9 Intensity)
- TBPL1 (TATA-box binding protein like 1): (group enriched, 44337.2 Intensity)
- UTP11: (tissue enhanced, 1226096.1 Intensity)
- MADCAM1: (group enriched, 36975.3 Intensity)
- PRCC: (tissue enhanced, 3263984.5 Intensity)
- RAMAC (RNA guanine-7 methyltransferase activating subunit): (tissue enhanced, 2732104.2 Intensity)
- CFHR4: (group enriched, 152673.7 Intensity)
- ETS1: (group enriched, 430160.9 Intensity)
- SIGLEC5 (sialic acid binding Ig like lectin 5): (tissue enriched, 3144181.3 Intensity)
- SLC43A2: (group enriched, 1642107.1 Intensity)
- TOX: (tissue enriched, 145232.0 Intensity)
- KLHL14: (group enriched, 289664.2 Intensity)
- POLR3K: (group enriched, 992614.2 Intensity)
- NIBAN3: (tissue enriched, 14528383.6 Intensity)
- RPP40: (tissue enriched, 198487.4 Intensity)
- CNTROB: (tissue enriched, 503893.0 Intensity)
- NR2F1: (tissue enriched, 143439.3 Intensity)
- CEP43: (tissue enhanced, 4462887.2 Intensity)
- KDM4D: (tissue enriched, 8241.7 Intensity)
- CYTH2 (cytohesin 2): (group enriched, 1845516.8 Intensity)
- TCF3: (tissue enriched, 1162380.1 Intensity)
- CCDC110: (group enriched, 631600.6 Intensity)
- GNPTAB: (tissue enriched, 2661683.7 Intensity)
- IFI35: (tissue enhanced, 11005686.0 Intensity)
- INO80E: (group enriched, 301588.1 Intensity)
- ZNF688: (tissue enriched, 5656.4 Intensity)
- KATNAL2: (tissue enhanced, 16071293.9 Intensity)
- CCL19: (tissue enriched, 20287.4 Intensity)
- RPAP2: (tissue enriched, 1677616.3 Intensity)
- ZNF654: (tissue enriched, 24836.8 Intensity)
- SLFN5: (tissue enhanced, 9578401.5 Intensity)
- FATE1: (group enriched, 461827.5 Intensity)
- LOXHD1: (tissue enriched, 725544.2 Intensity)
- NCAPH: (group enriched, 53171.1 Intensity)
- ZDHHC17: (group enriched, 699111.3 Intensity)
- FKRP: (tissue enriched, 1619192.2 Intensity)
- SMG1: (group enriched, 3236558.1 Intensity)
- C5orf47: (tissue enriched, 6709.9 Intensity)
- GDF10: (group enriched, 6677211.8 Intensity)
- KDM2B: (tissue enriched, 83163.9 Intensity)
- TLE4: (tissue enriched, 25528.4 Intensity)
- OSBPL7: (group enriched, 634034.9 Intensity)
- EXOSC5: (group enriched, 1926081.7 Intensity)
- FUS (FUS DNA/RNA binding protein): (tissue enhanced, 127774730.8 Intensity)
- FPR1: (group enriched, 417570.2 Intensity)
- H1-2 (H1.2 linker histone, cluster member): (group enriched, 134869.4 Intensity)
- SPAST (spastin): (group enriched, 11515293.2 Intensity)
- LBR: (tissue enhanced, 40784135.7 Intensity)
- TMEM87B: (group enriched, 541400.0 Intensity)
- RANBP10 (RAN binding protein 10): (tissue enhanced, 3628120.9 Intensity)
- PHF12: (tissue enriched, 777807.2 Intensity)
- FMNL2: (tissue enriched, 17514389.0 Intensity)
- ELMO1: (tissue enhanced, 33785502.3 Intensity)
- ABCA9: (group enriched, 48512.0 Intensity)
- STYX: (tissue enriched, 6863.3 Intensity)
- ZAP70: (group enriched, 18231136.5 Intensity)
- BAP1: (tissue enhanced, 12992730.8 Intensity)
- RNGTT: (group enriched, 400313.9 Intensity)
- JMJD8 (jumonji domain containing 8): (group enriched, 860847.7 Intensity)
- PHF23: (group enriched, 2536499.3 Intensity)
- GAPT: (tissue enriched, 171776.8 Intensity)
- URI1: (group enriched, 1792959.8 Intensity)
- CNOT6L: (tissue enhanced, 975729.2 Intensity)
- GRK6 (G protein-coupled receptor kinase 6): (tissue enhanced, 1733312.0 Intensity)
- ARK2N: (group enriched, 6210714.2 Intensity)
- GPR137B: (group enriched, 9367.3 Intensity)
- MR1: (tissue enriched, 233674.4 Intensity)
- CIZ1: (tissue enhanced, 3573513.5 Intensity)
- MITD1: (tissue enriched, 1088601.3 Intensity)
- NFKBIE: (tissue enhanced, 4542246.9 Intensity)
- ST3GAL1: (group enriched, 5276308.5 Intensity)
- DYRK1A: (tissue enriched, 43026028.9 Intensity)
- ELOA: (group enriched, 480360.3 Intensity)
- FCHO1: (tissue enriched, 3556222.1 Intensity)
- RELN: (group enriched, 133127.4 Intensity)
- ING5: (tissue enriched, 316295.1 Intensity)
- CHD1 (chromodomain helicase DNA binding protein 1): (tissue enriched, 4398265.3 Intensity)
- CUL9: (tissue enhanced, 162789.3 Intensity)
- NCF1: (group enriched, 3349171.4 Intensity)
- TTF2: (tissue enriched, 277912.1 Intensity)
- UPF3A: (group enriched, 435124.4 Intensity)
- LTAP1: (group enriched, 142086.6 Intensity)
- OASL (2'-5'-oligoadenylate synthetase like): (group enriched, 385893.6 Intensity)
- TRANK1: (tissue enriched, 6386236.7 Intensity)
- SLAMF1: (tissue enriched, 1128630.2 Intensity)
- FCRL1: (tissue enriched, 2683854.5 Intensity)
- POLR1E: (group enriched, 1623899.4 Intensity)
- TSEN34: (tissue enhanced, 701572.7 Intensity)
- KBTBD8: (group enriched, 102219.1 Intensity)
- TRAF2: (group enriched, 5180496.7 Intensity)
- PRKD2: (group enriched, 7659632.3 Intensity)
- ABCF1: (tissue enhanced, 93340258.8 Intensity)
- MAP3K11: (group enriched, 365262.6 Intensity)
- CAMKK2: (group enriched, 11515260.0 Intensity)
- PLD4: (group enriched, 2062047.4 Intensity)
- GPR183: (tissue enriched, 4384.1 Intensity)
- KIFAP3: (tissue enhanced, 1032766.4 Intensity)
- VAV3: (tissue enhanced, 8247713.5 Intensity)
- TIFA: (tissue enhanced, 2701876.8 Intensity)
- TRIM44: (tissue enriched, 103762.9 Intensity)
- APH1A: (tissue enriched, 1098298.3 Intensity)
- PI4K2B (phosphatidylinositol 4-kinase type 2 beta): (tissue enhanced, 10464775.0 Intensity)
- NHEJ1: (group enriched, 834352.2 Intensity)
- ARHGAP31: (group enriched, 9934079.8 Intensity)
- ACKR1: (tissue enriched, 326378.9 Intensity)
- ZBTB4: (tissue enhanced, 1789746.5 Intensity)
- PCNX3: (tissue enriched, 796363.6 Intensity)
- KDM4B: (tissue enriched, 4910538.2 Intensity)
- BPI (bactericidal permeability increasing protein): (group enriched, 34758542.4 Intensity)
- ADCY7: (group enriched, 974375.7 Intensity)
- ZNF276: (tissue enriched, 17436.4 Intensity)
- S100PBP: (tissue enriched, 16462.2 Intensity)
- ZNF324: (group enriched, 6864944.7 Intensity)
- MLLT6: (tissue enriched, 294296.6 Intensity)
- IL2RB: (tissue enriched, 56515.2 Intensity)
- ZNF22: (tissue enhanced, 9381441.4 Intensity)
- C1orf174: (tissue enriched, 85029.2 Intensity)
- CTDSP2: (tissue enriched, 178391.6 Intensity)
- CLK1: (tissue enriched, 8372.9 Intensity)
- NOXO1: (tissue enriched, 99695.0 Intensity)
- CRTC2: (group enriched, 2139345.5 Intensity)
- CCDC85C: (group enriched, 248908.8 Intensity)
- EPSTI1: (tissue enriched, 1864781.2 Intensity)
- HAUS6: (group enriched, 462250.7 Intensity)
- CYB561A3: (tissue enriched, 5137175.0 Intensity)
- ARNT (aryl hydrocarbon receptor nuclear translocator): (group enriched, 691649.1 Intensity)
- AIP: (tissue enhanced, 24303955.1 Intensity)
- CLCNKB: (group enriched, 1136661.7 Intensity)
- SLC29A3: (tissue enriched, 519838.9 Intensity)
- NOP10: (group enriched, 1977541.5 Intensity)
- RIOK3: (group enriched, 1585403.0 Intensity)
- PHF11: (group enriched, 26667.9 Intensity)
- HOMER3: (tissue enriched, 15635434.0 Intensity)
- HPS1: (tissue enriched, 13092.2 Intensity)
- UNC13D: (group enriched, 23465357.6 Intensity)
- VASP: (tissue enhanced, 138078953.4 Intensity)
- SZT2: (tissue enhanced, 1936601.1 Intensity)
- SHE: (tissue enriched, 8554.4 Intensity)
- KMT2D: (tissue enhanced, 910825.3 Intensity)
- PTDSS1: (tissue enriched, 5180411.1 Intensity)
- KNDC1: (tissue enriched, 12942660.4 Intensity)
- C3orf38: (tissue enriched, 606351.5 Intensity)
- C9orf78: (tissue enhanced, 3695341.1 Intensity)
- KANSL1: (tissue enriched, 633783.4 Intensity)
- RAB11FIP1: (tissue enhanced, 5181831.4 Intensity)
- HGSNAT: (group enriched, 87976.8 Intensity)
- KAT2B: (tissue enriched, 93524.9 Intensity)
- KDM6A (lysine demethylase 6A): (tissue enriched, 258540.3 Intensity)
- EXOSC2: (tissue enhanced, 12764564.7 Intensity)
- FBXW5: (tissue enriched, 615812.3 Intensity)
- TRAPPC9: (tissue enhanced, 6123438.2 Intensity)
- IGHMBP2: (tissue enhanced, 127880.1 Intensity)
- PSEN1: (tissue enriched, 210277.6 Intensity)
- BRMS1: (tissue enriched, 515045.2 Intensity)
- CHPF2: (group enriched, 1263561.4 Intensity)
- WDR89: (tissue enhanced, 405225.8 Intensity)
- GDPGP1: (group enriched, 544143.4 Intensity)
- ZNF514: (group enriched, 262619.4 Intensity)
- CCDC82: (tissue enriched, 2536.9 Intensity)
- ZNF48: (tissue enriched, 991981.1 Intensity)
- MAP3K6: (group enriched, 467429.4 Intensity)
- HYAL2: (tissue enriched, 521009.2 Intensity)
- CEBPB: (group enriched, 1344357.8 Intensity)
- MTPAP (mitochondrial poly(A) polymerase): (group enriched, 96513.4 Intensity)
- ERCC1 (ERCC excision repair 1, endonuclease non-catalytic subunit): (tissue enhanced, 287255.1 Intensity)
- SELP: (group enriched, 2986623.4 Intensity)
- ANKRD36B: (tissue enriched, 11395.4 Intensity)
- LTN1: (group enriched, 2541020.1 Intensity)
- TCF20: (tissue enriched, 3456053.2 Intensity)
- LIPT1 (lipoyltransferase 1): (tissue enriched, 3241.5 Intensity)
- TRAM1: (group enriched, 1406643.1 Intensity)
- USP11: (group enriched, 6154347.0 Intensity)
- HEATR5A: (group enriched, 3613890.3 Intensity)
- NAA25: (group enriched, 1646847.1 Intensity)
- TRAF3IP3: (tissue enriched, 17950850.3 Intensity)
- MAEA (macrophage erythroblast attacher, E3 ubiquitin ligase): (tissue enriched, 1384793.9 Intensity)
- ACTR8: (tissue enriched, 146254.7 Intensity)
- AKAP7: (tissue enriched, 6471.4 Intensity)
- DENND5A: (group enriched, 124242.9 Intensity)
- THEMIS2: (group enriched, 9202486.9 Intensity)
- TM7SF2: (group enriched, 6371884.6 Intensity)
- CCDC71L: (tissue enriched, 19176.8 Intensity)
- DNAJC17: (tissue enhanced, 18472491.7 Intensity)
- ZNF500: (tissue enriched, 15069.8 Intensity)
- TIMD4: (group enriched, 6644961.4 Intensity)
- INHBE: (group enriched, 606123.7 Intensity)
- TNFRSF1B (TNF receptor superfamily member 1B): (tissue enriched, 282485.8 Intensity)
- ADAMTSL2: (tissue enriched, 320904.8 Intensity)
- THOC2: (tissue enhanced, 4715746.1 Intensity)
- PRMT3 (protein arginine methyltransferase 3): (group enriched, 123418.2 Intensity)
- PAFAH2: (group enriched, 917775.5 Intensity)
- PANK2: (tissue enhanced, 2902273.6 Intensity)
- TENT2: (tissue enriched, 923704.3 Intensity)
- GDPD2: (tissue enriched, 70065715.8 Intensity)
- BCL2L12: (group enriched, 625302.5 Intensity)
- IL16: (tissue enriched, 138761719.9 Intensity)
- HIVEP2: (group enriched, 8377.9 Intensity)
- IKZF3: (group enriched, 7779746.9 Intensity)
- MIS12 (MIS12 kinetochore complex component): (tissue enriched, 3678121.1 Intensity)
- FCF1: (group enriched, 109197.9 Intensity)
- DPF2: (tissue enhanced, 602184.4 Intensity)
- SLC30A6: (group enriched, 108111.4 Intensity)
- SLC9A9: (group enriched, 1748666.1 Intensity)
- ICAM3: (group enriched, 24245773.8 Intensity)
- TRADD (TNFRSF1A associated via death domain): (tissue enhanced, 13338305.4 Intensity)
- NOTCH1: (tissue enhanced, 8932014.3 Intensity)
- ICE1: (tissue enriched, 12198987.0 Intensity)
- DDX51 (DEAD-box helicase 51): (tissue enhanced, 393206.8 Intensity)
- MIGA2: (group enriched, 52793.4 Intensity)
- ALDH3B2: (group enriched, 216183.6 Intensity)
- MGME1: (tissue enriched, 1503709.5 Intensity)
- OGG1: (tissue enriched, 468458.4 Intensity)
- HDAC5: (group enriched, 370395.3 Intensity)
- CDK17: (group enriched, 1732422.9 Intensity)
- CCN2: (group enriched, 440765.3 Intensity)
- COLGALT1: (tissue enhanced, 47149047.4 Intensity)
- MAPK7: (group enriched, 26189205.3 Intensity)
- CENATAC: (tissue enriched, 6621.4 Intensity)
- SEMA5A: (group enriched, 14084.1 Intensity)
- CD6: (group enriched, 175069.5 Intensity)
- OBSL1: (group enriched, 22386920.5 Intensity)
- SCYL3: (tissue enhanced, 2708507.9 Intensity)
- ZNF512B: (group enriched, 220437.8 Intensity)
- TCP11L2: (group enriched, 2554069.7 Intensity)
- TBC1D10A: (group enriched, 1441573.6 Intensity)
- H1-3: (tissue enriched, 303133.3 Intensity)
- ITGB1BP1: (tissue enriched, 10059575.7 Intensity)
- DNTTIP2: (group enriched, 2239361.4 Intensity)
- DSN1: (group enriched, 395451.8 Intensity)
- ABRAXAS1: (group enriched, 474078.2 Intensity)
- ANKS6: (tissue enriched, 206360.8 Intensity)
- ATM: (tissue enriched, 24393148.1 Intensity)
- SELPLG: (tissue enhanced, 2201699.7 Intensity)
- NEK10: (tissue enriched, 77420.6 Intensity)
- TAF5: (group enriched, 2406569.8 Intensity)
- RAB8B: (tissue enhanced, 23009243.6 Intensity)
- GTPBP8: (group enriched, 6017.8 Intensity)
- PAGR1: (tissue enhanced, 135307.8 Intensity)
- RNF185: (group enriched, 242900.4 Intensity)
- HCFC1: (tissue enhanced, 44329865.8 Intensity)
- MAN1C1: (group enriched, 8532804.1 Intensity)
- EOMES: (tissue enriched, 9861.1 Intensity)
- R3HDM1 (R3H domain containing 1): (group enriched, 310905.1 Intensity)
- CARD16: (tissue enhanced, 10867275.8 Intensity)
- SCARF1: (tissue enhanced, 310701.3 Intensity)
- TICAM2: (tissue enriched, 131421.7 Intensity)
- DRC1: (tissue enriched, 16736570.8 Intensity)
- RPP30: (group enriched, 1101301.0 Intensity)
- IL3RA: (group enriched, 887713.1 Intensity)
- ISG15: (tissue enhanced, 18975180.2 Intensity)
- CLEC4G: (tissue enriched, 77846100.1 Intensity)
- SH2D1B: (tissue enriched, 2747.2 Intensity)
- YARS2: (group enriched, 3255601.3 Intensity)
- TSEN2: (tissue enriched, 355464.3 Intensity)
- ZNHIT2: (group enriched, 14668.6 Intensity)
- GGA2: (group enriched, 12551946.0 Intensity)
- KDM1B: (group enriched, 3465.6 Intensity)
- GNA15: (tissue enriched, 50938.8 Intensity)
- TKTL1: (tissue enriched, 10226.6 Intensity)
- BACH2: (tissue enriched, 82071.2 Intensity)
- RRP1 (ribosomal RNA processing 1): (group enriched, 14145074.7 Intensity)
- CATSPERT: (tissue enriched, 4756921.9 Intensity)
- VANGL2: (group enriched, 25600.9 Intensity)
- ZNF362: (group enriched, 310251.7 Intensity)
- WDR4: (tissue enriched, 128754.7 Intensity)
- CLK2: (group enriched, 49692.0 Intensity)
- PIAS1: (tissue enriched, 32053.9 Intensity)
- VSIG10: (group enriched, 404402.5 Intensity)
- RIPOR3: (tissue enriched, 1036357.1 Intensity)
- PLOD3: (group enriched, 9732146.3 Intensity)
- ZBTB2: (group enriched, 73037.9 Intensity)
- PLEK: (group enriched, 52065861.6 Intensity)
- CD163: (tissue enhanced, 54790663.4 Intensity)
- ABI2: (group enriched, 4853030.2 Intensity)
- STK17A: (tissue enriched, 422286.3 Intensity)
- LIX1L: (group enriched, 1363067.5 Intensity)
- SP110: (group enriched, 1066301.6 Intensity)
- SERTAD2 (SERTA domain containing 2): (group enriched, 97869.1 Intensity)
- CTCF: (tissue enriched, 2000096.3 Intensity)
- STPG4: (tissue enriched, 420470.4 Intensity)
- ARHGAP27: (group enriched, 14090348.0 Intensity)
- UTP4: (group enriched, 1316381.2 Intensity)
- TRMU: (tissue enhanced, 475218.9 Intensity)
- SENP1: (tissue enriched, 21135.3 Intensity)
- SMC1B: (tissue enhanced, 1183320.3 Intensity)
- AP1S3: (group enriched, 212185.5 Intensity)
- SNX16: (tissue enhanced, 58788.1 Intensity)
- SPOUT1: (group enriched, 658370.0 Intensity)
- PPP6R1: (tissue enhanced, 19289394.3 Intensity)
- RAB42: (tissue enriched, 193324.1 Intensity)
- ZFP91: (group enriched, 7561155.8 Intensity)
- CCNL1: (tissue enriched, 13875.3 Intensity)
- CHEK2: (tissue enriched, 870728.4 Intensity)
- NABP1: (tissue enriched, 583601.6 Intensity)
- THAP1: (tissue enriched, 55565.9 Intensity)
- THAP3: (tissue enriched, 163440.3 Intensity)
- ETV6: (group enriched, 643409.6 Intensity)
- TENT5B: (group enriched, 155108.7 Intensity)
- EXOSC3: (tissue enhanced, 22700.4 Intensity)
- SIRT6: (tissue enriched, 836604.2 Intensity)
- LARP4: (tissue enhanced, 664349.2 Intensity)
- ANGPTL8: (group enriched, 11368.0 Intensity)
- EBNA1BP2: (group enriched, 3488914.0 Intensity)
- ATG101: (tissue enriched, 256317.4 Intensity)
- BLOC1S6: (tissue enhanced, 1407779.1 Intensity)
- HMGCS2: (tissue enriched, 2613967918.6 Intensity)
- BBC3: (tissue enriched, 9590.8 Intensity)
- SETDB1: (group enriched, 481153.7 Intensity)
- REPIN1: (group enriched, 546308.7 Intensity)
- SLC7A6: (group enriched, 58734.0 Intensity)
- CHIT1: (group enriched, 6209029.1 Intensity)
- SART1: (tissue enhanced, 11537631.6 Intensity)
- CD36: (tissue enhanced, 46393467.8 Intensity)
- STK4: (tissue enhanced, 82138795.9 Intensity)
- ELK3: (tissue enriched, 4956.6 Intensity)
- RSAD1: (group enriched, 35335.8 Intensity)
- STAB1: (tissue enriched, 107027183.8 Intensity)
- ZNF280C (zinc finger protein 280C): (tissue enriched, 67897.3 Intensity)
- CCDC138: (tissue enriched, 286881.0 Intensity)
- GRK5: (group enriched, 567368.5 Intensity)
- TONSL: (group enriched, 31602.4 Intensity)
- FASTKD1: (group enriched, 3995.6 Intensity)
- LRRK2: (group enriched, 2436231.1 Intensity)
- RNF113A: (tissue enriched, 682184.3 Intensity)
- PDGFD (platelet derived growth factor D): (group enriched, 483961.9 Intensity)
- TRIP13: (group enriched, 565086.9 Intensity)
- MCTP2: (tissue enhanced, 242499.6 Intensity)
- CD3E: (group enriched, 5171076.7 Intensity)
- CCDC51: (tissue enhanced, 848135.3 Intensity)
- TRAFD1: (group enriched, 1256817.5 Intensity)
- APC: (tissue enriched, 51523.2 Intensity)
- APLNR: (tissue enriched, 249697.3 Intensity)
- FGD2: (group enriched, 10574844.5 Intensity)
- BIN2: (tissue enhanced, 26138223.1 Intensity)
- TMTC4: (tissue enriched, 1755537.8 Intensity)
- ZCCHC10: (tissue enriched, 3351.7 Intensity)
- LPIN1: (group enriched, 228136.2 Intensity)
- IRF2BP2: (tissue enhanced, 3366632.7 Intensity)
- ZC3H12D: (tissue enriched, 936931.1 Intensity)
- NLRP1: (group enriched, 1974033.8 Intensity)
- GLT1D1: (group enriched, 29571.4 Intensity)
- COLGALT2: (tissue enriched, 1615.7 Intensity)
- CR1: (tissue enriched, 37638200.3 Intensity)
- GLMN: (tissue enhanced, 3971795.9 Intensity)
- ARHGEF1: (tissue enhanced, 42219720.2 Intensity)
- ZNF563: (tissue enriched, 1487.8 Intensity)
- SH2B3: (tissue enriched, 3750.1 Intensity)
- ZBTB35: (group enriched, 299994.3 Intensity)
- FRMD8: (tissue enhanced, 871502.2 Intensity)
- EPHA2: (group enriched, 5624658.0 Intensity)
- BMX: (group enriched, 3415.3 Intensity)
- TLE1: (group enriched, 916588.4 Intensity)
- STAB2: (tissue enriched, 84115723.8 Intensity)
- ABHD13: (tissue enhanced, 140375.1 Intensity)
- WDR6: (group enriched, 346431.0 Intensity)
- CLEC2B: (tissue enriched, 624041.2 Intensity)
- MYT1L: (tissue enriched, 15668.5 Intensity)
- MAF1: (group enriched, 23775.0 Intensity)
- PORCN: (group enriched, 611389.1 Intensity)
- SEMA4B: (group enriched, 3731400.2 Intensity)
- SLC25A42 (solute carrier family 25 member 42): (tissue enhanced, 257289.8 Intensity)
- PTPRE (protein tyrosine phosphatase receptor type E): (group enriched, 5201523.3 Intensity)
- NBEA: (group enriched, 6120592.4 Intensity)
- MED21: (tissue enhanced, 558117.9 Intensity)
- AOAH (acyloxyacyl hydrolase): (tissue enriched, 2142306.6 Intensity)
- VAC14 (VAC14 component of PIKFYVE complex): (tissue enhanced, 26298271.4 Intensity)
- SLFN14 (schlafen family member 14): (tissue enriched, 369896.8 Intensity)
- LCK: (tissue enriched, 18216241.7 Intensity)
- PRAG1: (group enriched, 5994344.4 Intensity)
- DHX15: (tissue enhanced, 50380107.0 Intensity)
- MPZ: (tissue enhanced, 22503470.5 Intensity)
- TAPBP: (tissue enhanced, 35609426.4 Intensity)
- LRCH4: (tissue enriched, 8440244.6 Intensity)
- CTDNEP1: (tissue enhanced, 158224.6 Intensity)
- AACS: (group enriched, 13279991.7 Intensity)
- DNAJC14: (group enriched, 6626.5 Intensity)
- NTAQ1: (tissue enhanced, 2214447.9 Intensity)
- ACCS: (group enriched, 74858.9 Intensity)
- PLAU: (group enriched, 113072.2 Intensity)
- STK17B (serine/threonine kinase 17b): (tissue enriched, 3094569.3 Intensity)
- RPP25L: (group enriched, 80458.1 Intensity)
- CEP164: (tissue enriched, 1437003.0 Intensity)
- MX1: (tissue enriched, 59373464.5 Intensity)
- EVL: (group enriched, 47717313.5 Intensity)
- SESN3: (group enriched, 927451.9 Intensity)
- CXXC5: (tissue enriched, 122753.4 Intensity)
- MPLKIP: (tissue enriched, 433221.7 Intensity)
- TFEB: (tissue enriched, 1804398.3 Intensity)
- AFG2B: (tissue enhanced, 243909.8 Intensity)
- IL2RG: (tissue enriched, 30082.3 Intensity)
- MAU2: (group enriched, 735867.4 Intensity)
- CDH15: (group enriched, 423546.9 Intensity)
- PUS1 (pseudouridine synthase 1): (tissue enhanced, 5368932.1 Intensity)
- ITGB2: (tissue enhanced, 288864689.0 Intensity)
- AGO4 (argonaute RISC component 4): (tissue enriched, 369310.1 Intensity)
- ARPC1B: (tissue enhanced, 162022673.1 Intensity)
- GABPB1: (tissue enhanced, 1250903.9 Intensity)
- ITGA2B: (tissue enriched, 716545808.8 Intensity)
- CASC3: (tissue enriched, 185855.9 Intensity)
- POLD3: (group enriched, 93749.1 Intensity)
- MLLT1: (group enriched, 2232512.2 Intensity)
- GDPD5: (group enriched, 4222507.3 Intensity)
- WDFY2: (tissue enhanced, 219633.9 Intensity)
- ZBTB38 (zinc finger and BTB domain containing 38): (tissue enriched, 675583.1 Intensity)
- MRNIP: (group enriched, 415744.6 Intensity)
- PRKX: (tissue enriched, 8411.0 Intensity)
- KIF13A: (tissue enriched, 3565340.5 Intensity)
- TDP1: (group enriched, 310630.3 Intensity)
- CASP8: (tissue enhanced, 2610447.4 Intensity)
- CYBB: (group enriched, 54407838.7 Intensity)
- RGL1: (tissue enriched, 231382.9 Intensity)
- CLEC1B: (group enriched, 191639.8 Intensity)
- BCL7C: (group enriched, 5552452.0 Intensity)
- ZBTB33: (tissue enriched, 22718.9 Intensity)
- NUB1: (tissue enhanced, 2621201.6 Intensity)
- GPR158: (group enriched, 15751922.4 Intensity)
- ARB2A: (tissue enhanced, 1549453.2 Intensity)
- PARP16: (group enriched, 1299667.6 Intensity)
- RCSD1: (group enriched, 25114257.0 Intensity)
- COTL1: (group enriched, 335728550.6 Intensity)
- NEMP2: (tissue enriched, 80653.9 Intensity)
- WDR24: (group enriched, 1953796.1 Intensity)
- HERPUD1: (group enriched, 545284.4 Intensity)
- OFD1: (group enriched, 2897581.1 Intensity)
- NEK5: (group enriched, 522794.7 Intensity)
- IL17RA: (tissue enriched, 5093272.2 Intensity)
- PRDM10: (group enriched, 115971.5 Intensity)
- CCNL2: (tissue enriched, 152669.9 Intensity)
- BCL3: (tissue enriched, 29728980.6 Intensity)
- FBXW11: (group enriched, 1421675.5 Intensity)
- CHD4: (tissue enhanced, 76594226.0 Intensity)
- ANKRD13A: (tissue enhanced, 130030946.3 Intensity)
- RBBP6: (tissue enhanced, 2986416.6 Intensity)
- RBM34: (group enriched, 3072762.3 Intensity)
- PTPRO: (tissue enriched, 1106301.7 Intensity)
- FOXJ3: (group enriched, 15789.5 Intensity)
- GNAT2 (G protein subunit alpha transducin 2): (tissue enriched, 122213.0 Intensity)
- KLF12: (tissue enriched, 2612306.7 Intensity)
- STEEP1: (tissue enriched, 34420.2 Intensity)
- ISG20: (group enriched, 13433568.7 Intensity)
- CLP1: (tissue enhanced, 947924.2 Intensity)
- ZC3H12C: (tissue enriched, 512411.1 Intensity)
- IL10RB: (tissue enriched, 1213737.1 Intensity)
- ACTR3: (tissue enhanced, 184199504.9 Intensity)
- ZNF143: (tissue enriched, 236166.4 Intensity)
- DENND1C: (group enriched, 2410490.1 Intensity)
- HAT1: (tissue enhanced, 755467.5 Intensity)
- DOCK10: (tissue enriched, 34182027.8 Intensity)
- DNAJC13: (tissue enhanced, 68683639.5 Intensity)
- TMEM134: (group enriched, 2211736.0 Intensity)
- NPL: (group enriched, 4403002.6 Intensity)
- SKAP2: (group enriched, 7303356.3 Intensity)
- RIPK3: (group enriched, 623184.7 Intensity)
- NSMCE3: (group enriched, 236956.3 Intensity)
- RIOK2: (group enriched, 17056.9 Intensity)
- SFXN5: (group enriched, 7209526.4 Intensity)
- CD86: (tissue enriched, 169455.1 Intensity)
- MRPL10: (group enriched, 297986.2 Intensity)
- RESF1: (tissue enriched, 2463.4 Intensity)
- ANKRD13D: (group enriched, 1393756.3 Intensity)
- SIRAL2: (group enriched, 52688.8 Intensity)
- WIZ: (group enriched, 918408.4 Intensity)
- TMEM40: (group enriched, 51853.4 Intensity)
- PRKD3: (tissue enriched, 1020198.6 Intensity)
- PADI4: (group enriched, 3616120.7 Intensity)
- TASOR: (group enriched, 805807.0 Intensity)
- PUS3: (tissue enriched, 120088.3 Intensity)
- RXRG: (tissue enriched, 42307.6 Intensity)
- SMG7: (tissue enhanced, 329516.6 Intensity)
- DDX60L: (group enriched, 121571.9 Intensity)
- C19orf47: (tissue enriched, 50701.7 Intensity)
- BACH1: (group enriched, 422654.9 Intensity)
- CCDC174: (group enriched, 109995.9 Intensity)
- C5orf24: (group enriched, 36011.0 Intensity)
- LMBRD2: (tissue enhanced, 511990.1 Intensity)
- FMNL1: (group enriched, 47083484.3 Intensity)
- GP1BB: (tissue enriched, 58829984.5 Intensity)
- USP24 (ubiquitin specific peptidase 24): (tissue enhanced, 47570572.0 Intensity)
- H4C7: (tissue enriched, 251752.5 Intensity)
- HVCN1: (tissue enhanced, 19651750.3 Intensity)
- SLC38A1 (solute carrier family 38 member 1): (group enriched, 3224.7 Intensity)
- PRRC2A: (tissue enhanced, 3645216.5 Intensity)
- FAM76B (family with sequence similarity 76 member B): (tissue enriched, 297888.4 Intensity)
- ITPKC: (group enriched, 170450.0 Intensity)
- HELZ2: (group enriched, 1452547.0 Intensity)
- HLA-DRB1: (group enriched, 37667592.9 Intensity)
- NCKAP5L (NCK associated protein 5 like): (group enriched, 1060371.9 Intensity)
- POP4: (group enriched, 11122.9 Intensity)
- NOC2L: (group enriched, 5099630.9 Intensity)
- CWF19L2: (tissue enriched, 728861.1 Intensity)
- ZMIZ2: (tissue enriched, 3243745.4 Intensity)
- CBX8 (chromobox 8): (group enriched, 8065.7 Intensity)
- CEBPZ: (group enriched, 606714.7 Intensity)
- METTL21A: (group enriched, 75910.1 Intensity)
- HPS6: (tissue enhanced, 4096281.8 Intensity)
- CD38: (tissue enhanced, 11902009.6 Intensity)
- INPP5F: (group enriched, 453281.4 Intensity)
- PABIR2: (group enriched, 78627.0 Intensity)
- PARVB: (group enriched, 38989579.4 Intensity)
- ELF1: (group enriched, 12674924.9 Intensity)
- BAHD1 (bromo adjacent homology domain containing 1): (tissue enriched, 4889.6 Intensity)
- ANAPC7 (anaphase promoting complex subunit 7): (tissue enhanced, 824579.0 Intensity)
- ACAP1: (group enriched, 14893429.3 Intensity)
- MPG: (tissue enhanced, 5260168.4 Intensity)
- ANAPC2: (group enriched, 721869.1 Intensity)
- DEF6: (tissue enriched, 26860538.5 Intensity)
- KATNA1: (group enriched, 398717.7 Intensity)
- S1PR4: (tissue enriched, 60453.8 Intensity)
- SLC52A2: (group enriched, 363665.4 Intensity)
- HEXD: (group enriched, 110836.2 Intensity)
- TESK2: (group enriched, 18794.3 Intensity)
- BTLA: (group enriched, 832719.9 Intensity)
- CYRIB: (group enriched, 294342289.9 Intensity)
- MCRS1: (tissue enriched, 819298.3 Intensity)
- ZBTB1: (tissue enriched, 2639.6 Intensity)
- C3AR1: (tissue enriched, 8662.4 Intensity)
